Organism: Homo sapiens
Source: Harmonizome dataset COSMIC Cell Line Gene Mutation Profiles
Set type: cell line
Association: gene-cell line associations by mutation of gene in cell line
Measurement: gene mutation by data aggregation

Genes (325):
COG5, CFAP100, MXRA5, NIBAN3, ZNF780B, PCDH10, HDAC4, MIA3, MAST1, CCDC154, INPP5D, PCDHGA12, FANCM, SLC28A2, XIRP1, SCN3A, RB1, FRMPD1, FBLN2, CREB5, MYCBP2, NCBP1, SLC23A1, GBA1LP, ABTB3,
LSR, CNNM3, OLFM3, ZNF92, SEPTIN2, CSMD3, LYZL6, ARID3B, TNPO1, BIRC6, IGSF21, LOXL4, LYZL1, NTRK3, SAMSN1, MOB3B, OR9Q2, SLC12A5, WDR5, OR2F2, CDK2, HLCS, MAP3K5, STXBP6, ARHGAP20,
AP3B1, ESR1, PLEKHA6, NAB1, ZBTB12, FMO4, TRAPPC8, CLCN7, KRTAP10-10, ICOSLG, OR4C46, BLTP2, ASCL4, CDC73, DNAH17, PARS2, EML5, CECR2, WDR55, SPTA1, FEM1B, CACNA1G, GAREM2, DYSF, MUC17,
SLC17A5, ALS2CL, PIK3C3, GANC, GNAO1, IL1B, SDK2, NRXN3, KCNH7, WDR45B, OR4C3, HSF4, CSMD2, MRC2, FAM135A, CPNE6, TRIM15, TXNRD3, NPIPB15, RGS13, OR2M5, STX2, ITGB8, ZNF513, ECM1,
HSP90B1, ZFYVE26, MAN2A2, ANKRD36C, EFEMP2, KPNA6, RNASEH2B, DMKN, CUEDC1, USP6NL, RBM15, ENTPD4, NPC1L1, RYR2, LAMC1, TMEM186, LCE1A, DGKI, ATP13A4, NLRP3, LAG3, TRIM59, SIGLEC5, ZNF257, ACTB,
MMEL1, ZSCAN5B, PPIP5K2, CTTNBP2, LYSMD1, SLC46A3, AHNAK2, PRKN, GAK, MAP3K15, ASAP1, TMEM63B, BTBD16, CEP68, VMP1, CHD8, ZSWIM4, SAMD4A, ALPK3, BMS1, TNFAIP3, CYP11B2, SRPK2, PDZRN4, SSC4D,
SHMT2, NCAPG2, VPS16, NUDT19, NUCB2, TNC, CEACAM3, ZNF831, SLC26A3, GMNN, MEMO1, GIPR, RBMXL3, UBC, ADAMTSL2, CMKLR1, TFAP2B, JAKMIP3, ZNF208, EPB41L4A, COL6A6, CROCC, ITPR1, TECTA, CDHR1,
ZNF318, CST7, SETX, PIK3R4, ZNF778, GLI2, NSL1, CBR4, CYP2A7, KRTAP13-3, IGDCC4, NLRC4, ITGA1, VAV3, COL4A2, MICAL3, CAMTA1, KIF16B, HDAC9, MED13, VPS13D, HERC2, RBM4, MYO16, SLITRK1,
LRP1B, CAMSAP3, STX11, GPATCH11, NYAP2, DOP1B, OR14I1, COL18A1, ARHGAP45, SCAF4, PTPRE, UBOX5, LAMA3, IQSEC3, ATR, BTBD3, MNDA, RNF19A, DST, UBQLNL, CDK17, FBXO33, BACH1, PLEKHG4B, LARS2,
MDN1, KCNJ10, CAND1, ZNRF4, TNRC6A, RANBP17, GALNT14, ST18, SEMG2, PCDHB7, RASA3, KRTAP4-6, PIKFYVE, MTCL2, NPIPB3, ERBB2, MRPS5, PLCB2, CTAGE4, TET1, SEMA3F, SPACA1, NTS, FABP5, PAPLN,
PSME4, ACSL3, PRDM16, MLF1, QSER1, WRN, AGBL1, ZWILCH, TROAP, VWDE, MUC4, PARL, TGFBR3, CDR2, PNMA8A, FLG, SOS1, TP53, LIMS1, MMRN1, POLA1, GPAM, GMEB2, SCN9A, CFAP44,
TNNC2, SDAD1, CACNA1E, YIF1B, MCU, GPT, PTEN, SLC45A4, HNRNPM, STK4, BLTP3B, RTL4, EFHC1, AACS, FAM193A, MRFAP1L1, CTAG2, PRPS1, MN1, STYXL1, KIAA1671, TTC29, IGF2, FCGBP, ABTB1,
TRAP1, NUCB1, TTLL5, TRIM69, GOLPH3L, HHLA1, KDM5A, ORC3, DENND2C, FBN1, P2RX5, ICE1, ZRANB2, RTN4, HIPK4, DUS1L, MGRN1, SMPD3, ZC3H18, CFAP46, LRATD2, MAGI2, HLA-C, SCLY, TTK

Set: NCI-H1781
disease: adenocarcinoma; bronchoalveolar carcinoma (lung primary) (Cell Line Ontology, CLO_0008018)
